MBL2 (mannose binding lectin 2) (part 3 of 6)
Homo sapiens, GTRD 20.06

Method: at least one ChIP-seq meta-cluster of the factor in the promoter, -1000 to +100 bp from the transcription start site

Bound genes, continued:
ANKMY2 IL13 TIMM29 KCNQ2 AC005523.1 TIMM44 ENSG00000237754 TMEM169 SET ENSG00000283208 CASD1 DGAT2 DDX59-AS1 ENSG00000225067 TXNIP SLAIN1 AC009118.2 PODXL C11orf68 DCUN1D2 EXD1 ENSG00000226133 GTF2A1-AS1 TM7SF3 CXCL12
SRP14 ZMYM3 ATP11C ZNF559-ZNF177 LINC02321 AL080284.1 KRT8P46 SSR2 KGD4 SNRPE HIPK3 AL035701.1 TRHDE MT3 CALHM4 CAPG GCOM1 HNRNPA3P17 PLEKHA8P1 MREG GUSB ADNP2 ARB2A CD63 ENSG00000213594
RN7SL596P IL36RN TM4SF1 LAMA5 KIF16B AL583839.1 TOP2A LOC124907878 AC011466.1 ARPC2 PAFAH2 AGAP1-IT1 DCAF1 FAM171A1 FRMD6-AS1 C17orf75 AL157888.1 ENSG00000278410 ENSG00000273596 TXLNA ZNF10 ENSG00000257146 EBF4 WDR27 ZHX1-C8orf76
CC2D1B ADAM11 PLEK2 C1orf198 CLDN16 LAMTOR2 SLC35E1 MTATP8P1 SULT6B1 SEC22C CEP95 AC009229.2 USP7 LINC01266 MAST4 GALNT6 UQCRH RNU4-71P PARN GALE ERLIN1 FEM1B AC231533.1 ENSG00000279704 ENSG00000259130
ENSG00000276141 ENSG00000245904 AFG3L1P CBX4 ENSG00000270689 SMURF2 RASA4 NUP42 PDE3A TNFRSF13C ABCD3 RMC1 BTBD18 ATP6AP2 ENSG00000270412 USP40 MED29 BTC FANCI AAGAB RPS28 TK1 SLC12A2 FABP6 PHOSPHO1
ENSG00000270378 LHB METTL15 MBD6 OSBP PCSK5 PLIN2 POMGNT1 AC084262.1 MIR7851 EMILIN2 ENSG00000259023 TIMM22 VMA21 SACM1L AIFM2 AC068675.1 NSMCE3 PRCD ZDHHC11 SHD MED18 ENSG00000225446 ENSG00000280291 SNORD59A
EBLN3P COCH GRPEL1 ATF7IP PEX16 CHMP5 ADPGK GYS1 MYOM3 ENSG00000249266 GLUD1 SLC4A3 ARMCX5-GPRASP2 MAPK1 RAET1K DPF2 ENSG00000251325 RUSF1 PANK1 ENSG00000253244 LOC105375589 Z82244.2 ZNF622 AC010976.1 CDK18
CYBC1 MIR548AA2 ZNF821 NTF3 JAM3 ITPKA ACOT11 FBN3 ENSG00000213087 ZNF285 ZFPM1 AL161937.1 ENSG00000273904 RTN4IP1 FRG1HP AC004492.1 COPS7A RAC3 PPIP5K2 ERCC2 GPATCH1 ZNF816-ZNF321P SS18L2 VAMP8 ENSG00000255819
DLG4 ENSG00000231988 ENSG00000224311 MT-TI POSTN LRRTM4 EIF3K RFC4 CDK10 IGFBP4 AC119427.1 ZBBX IBA57 RBP7 CEBPG HMCN1 APOH POLE2 EMBP1 PNO1 NOP56 CAPNS1 ATE1 DUS3L TMEM212
ENSG00000224666 ABCA7 NDUFA11 DYNLT2B ENSG00000236617 DENND4B ENSG00000222895 ENSG00000198948 DNAH5 ARSD-AS1 SHISA6 PKIG MRPS22 LINC02328 AC084809.1 KCNG3 ENSG00000269352 SRI GTPBP6 PRDM16-DT HSD17B6 WSCD2 SLC7A5P1 TNRC6C CCDC169
FBXL14 MYL9 RNU6-362P ADK AL392046.1 UEVLD TMEM161A ENSG00000267135 UGT2B26P TRIQK ARL6 CUL1 FAM131B-AS2 ENSG00000186184 RHOV ARF6 UBQLN4 APEX2 ADAMTSL4 TMEM82 SRPRB ANKRD13C MRPL17 COL28A1 RERE
RNU6-174P PGGT1B PIGH RAB39B LOC124900476 MTUS1 NFIL3 MED12L ENSG00000283430 ESCO2 RAD51C ENSG00000233708 RHOQ SKA3 BMP7 ABCA4 VAPB LAD1 SRRT SETBP1 STX2 RPL27A USP43 ENSG00000268750 STAM
RBM15 ENSG00000235945 SLC20A1 ENSG00000250299 EMSY-DT EPHB4 ZNF133 AC015912.1 AC010504.1 USP25 NOL4 C5orf24 UBE2L3 DDX19B TRUB1 TRIP12 SYNE2 GPAT3 ZNF24 MAP3K9-DT TMEM158 CNIH3 ENSG00000249849 CFAP65-AS1 MTRR
ATP5F1A ENSG00000254314 CBLL1-AS1 MYCBP ENSG00000276490 AC135050.5 GPX5 LOC124900246 AL591686.1 MTCL3 FGD4 RBM43 HTRA2 SNRPC PRIM1 LOC124904048 ESRRA ENSG00000270269 FAM53B LSM14A FRY ZNF527 MFN2 PGLS-DT ASB6
TGFBR2 CIC MALAT1 MED24 PLEKHG5 AP001596.1 ENSG00000220804 MIR4710 PLCH1 MRPL40 RRAGA ENSG00000254483 SC5D AP5S1 PTPN13 CPEB3 PDCD6IPP1 CALCP PLA2G4C ENSG00000213003 ENSG00000267623 ENSG00000259984 GPA33 WASHC3 ZNF652-AS1
ENSG00000279394 LINC02614 ENSG00000255727 IKZF1 ZFP62 NSMAF WNK3 MACC1-OT1 SKA1 RPS13 SNCA PDGFA HCG15 PLEKHG4 ENSG00000244627 NBR2 RNF146 AC068790.7 AP2B1 ARID4A HS6ST1 ENSG00000242759 AC069503.1 BRD10 DGLUCY
DYNLRB1 MROH8 HSD17B7 PDCL3 ENSG00000239556 GUCD1 LOC105377329 KIF14 AC007491.1 AL135960.1 ADCY3 ENSG00000249028 EBPL ERCC6L RPSAP20 TRIM35 RASSF4 PAXIP1-DT ATP6V1G1P5 DDC LETM2 HJV ENSG00000244259 ANO4 ZNF668
ENSG00000268364 HDAC1 FAM167A ANKRD36 RNU6-563P KCNT1 TMEM266 RNA5SP378 PSMC4 NDRG1 ENSG00000230555 MDC1 CDC37L1-DT ECEL1 B3GNT4 SOWAHB SAE1 ENSG00000248986 PACRGL NIFK ENSG00000242151 RPL38 SRSF7 AL445490.1 MRPL21
AC092171.4 ENSG00000278934 RABEP2 GATA3-AS1 APMAP RPL36AL ENSG00000256966 KCNH2 G6PD PLA2R1 ATP6V0E1 GOPC UBXN4 TRBV14 AC022613.2 AL356488.2 AC009126.1 ENSG00000258256 MAPK8IP3 RAB2B SH3RF3 LINC01089 PDZD2 NME1-NME2 FYTTD1
ENSG00000259372 NOL4L LATS2 ELN SNX14 NHERF1 LINC00964 SOWAHCP5 TACC2 CDK5RAP2 UBE2M ANAPC1 ARHGAP24 ENSG00000254367 FA2H SPRY3 FOXRED2 TMEM200A RNPC3 COBLL1 VKORC1 ENSG00000183308 MIR5695 ELOA-AS1 PDE11A
AC145285.3 ATP6V1D AP3B1 BIRC5 RNU1-133P RSAD1 HSPB1 PPWD1 AC009560.1 USP17L18 UBE2K SPMIP4 ENSG00000213888 ARL14EPP1 MFSD11 DEPDC1B DRC12 LOC124904411 MCC LIPT2-AS1 EXD3 ENSG00000254308 ENSG00000283663 ENSG00000262302 NDE1
LYPD5 C3orf18 TMEM167A GPRIN3 ITGA5 ZNF569 BRAT1 HEATR5A-DT MINCR TMEM168 ENSG00000273701 ATP5F1E H4C5 ACY1 PELI3 ENSG00000276087 ZNF592 NR4A3 TAX1BP1 UBE2J2 SEC11A PITRM1 CAV1 VAPA VPS13B
HMGN1P13 MIR4300HG ENSG00000255073 LINC00161 MAP2K3 TMEM38A TM2D3 MAP9 RPL21 CORO7-PAM16 MAP3K20 KIF1B LTA4H ITLN2 MPDU1-AS1 TSPAN8 KCNQ1OT1 NDUFA2 ST20 CAV2 ATF2 AP001160.2 DPM3 ENSG00000267209 ENSG00000196605
ZNF33B RPL23AP5 ITGAE ENSG00000273270 RBM22 DLG5 NOP16 ERP29 ENSG00000205794 AL121759.2 UCK1 AC104472.1 MIR525 CCL27 ADCY7 ENSG00000227589 DOLPP1 PDHX ASNS AL391704.1 ENSG00000256950 SLC25A42 ADGRB1 SRCIN1 KCNC1
KDM4A FANCG BAALC CCN2 TMEM160 DHX32 ENSG00000269921 UQCC5 DYNC1H1 SNAP25-AS1 SLC6A20 ENSG00000271002 RPL19P2 SEL1L3 HRCT1 AC110285.6 ZNF239 AL160313.1 ENPP5 KLHL21 CLEC2L RTL5 MRTFA RBM48 MTHFD1L
STPG1 ENSG00000267552 H2BC14 GEMIN6 CRACR2B CDH17 DACT1 CHDH CXCL8 ZNRF2 ENSG00000176912 PEDS1 ENSG00000258690 CHD9 FBXW11 BLTP2 GPAT4 ITFG2 ENSG00000267334 NEURL3 ARL3 LOC100505942 ENSG00000259562 SH3GL3 SREBF2
AC010768.2 KIF27 SNX21 L2HGDH RNU7-90P HK2 LOC124902453 DDX42 CEP43 HECTD1 PANX2 BDH1 SYS1 AL451085.1 CES4A BHLHE40 KCTD12 OBI1 CHRNB4 AMIGO3 H2BC3 HOTAIR ETS2 GAS5 PPRC1
RAPGEF2 P2RY1 VN1R13P SLC2A13 MAPK8 MTMR2 EIF4H NUFIP2 SCIRT AC106028.2 COL4A1 RPL28 HECTD4 SH3TC1 TLR6 WDPCP IGHMBP2 EVC LINC03014 DPYS PEF1 SF3B4 RPL4P2 LINC00173 RNU6-939P
PEX5L ARHGAP33 TNRC6A ABL2 CPT1C MT-TL2 BRSK2 AC048383.1 AC010387.1 CHD1L DPF3 SACK1H SCARB1 NDUFV1-DT ABCA5 KLHL3 TUFT1 ENSG00000249494 RWDD2A LOC124900637 CD4 LOC101929566 PPP6C ENSG00000260479 AC090115.1
DHRS12 PPME1 AC008735.1 FNDC3B ENSG00000279378 PRL ENSG00000216519 LINC02693 VILL POMK MT-TF TEC WHAMMP4 EPHA7 LINC02518 CSRP1-AS1 CUX1 KCTD21 NDUFS8 ETFB POLRMT HLTF OGT PCNP TBC1D32
DLG2 IL6ST TAGLN3 RGL3 ENSG00000282836 RNF135 LOC107986822 TSTD1 AP002478.2 MAPK8IP2 AL133346.1 ZNF662 FRMD4A PLIN3 ENSG00000257953 ENSG00000255188 MED16 ZER1 EML3 LOC124907725 SELENOP ENSG00000240790 RFX4 PI4KB SPOPL
ENSG00000250264 AHI1-DT ENSG00000237436 MYADM ROR2 CDKN2A AC091045.1 RPL7L1P8 SPRYD4 ATL2 FLOT1 HEXIM2 MIR3115 ENSG00000257155 MED31 TMEM52 NXPH1 UTP18 ZFP36L2 MOCS3 TDP2 PIAS4 KLHDC1 SBNO1-AS1 E2F8
GNAQ P4HA1 ARHGAP25 CCNG2 KRI1 ENSG00000248222 AC092119.3 COQ9 PSMD5 LOC107984851 INGX HIGD1AP13 ATM RTBDN POC5 STK16 PFN2 ENSG00000280734 FGD6 ENSG00000235084 AC000058.1 ENSG00000271949 ENSG00000250343 MPHOSPH9 PRR11
TMED7-TICAM2 ELSPBP1 DSC3 EFR3B ZNF674 ME3 GANAB MIR200C RPS2 SYT14 VOPP1 USP9X KIF6 DLX5 TRMT6 TSEN54 ENSG00000196295 AC120024.1 AL645941.1 ENSG00000230425 ENSG00000280607 RSRC2 TFF3 ENSG00000275294 TMEM263-DT
KBTBD11-OT1 MIR4525 RUNX2 PPP3CA MAPKBP1 GLCCI1 ENSG00000259869 AL392089.1 MIR4446 NTN4 OSTC TENT4B ENSG00000272980 MISP3 SERAC1 ANKRD55-AS1 STIM2 JARID2-AS1 LRIG3-DT SLC6A11 MAP3K9 PPDPFL ZNF488 AL353732.1 ALG1
SGMS1 SOCS6 RNA5SP532 CCNJL NUSAP1 ENSG00000270419 MRPL54 LMO7 AC134772.1 ZC3HAV1 RNU6-2 PON2 ZNF691 ENSG00000237073 ANKRD33B RBM8A RPL31 AC012442.2 ENSG00000277112 ERG28 TET2 RNU6-222P FAM227B PARAIL GOLGA8A
RPS6P17 APCDD1 TRPM4 ENSG00000232212 SLBP DTD1-AS1 SLC66A1 KDM5B PDE2A COX8A MKNK1 PSMB7 DYNLT3 ENSG00000255085 ENSG00000233516 SCFD1 TRIM24 SSNA1 METTL5 ABCC13 AC023509.3 ZSCAN23 VCF1 ENSG00000251079 GPT2
MLX GRPR AXL FBXO11 ENSG00000270332 CEP290 LOC101927847 KLRC2 TMEM187 RAB30 STIM1 ENSG00000268163 ENSG00000105889 PATZ1 ZNF614 TTC9-DT MIR633 TRDMT1 SCMH1-DT RDH11 MARK2P5 RPP21 ENSG00000269749 HOXA1 ERVMER34-1
RBBP5 ENSG00000280440 LOC105372969 OR10H4 PBX4 ENSG00000253819 SNAPC2 CYB5R1 STAG2 ENSG00000219273 GOLM1 LDOC1 BGLT3 AL133304.1 IMPG1 AC093072.1 GNMT TTC9 ZNF778-DT ENSG00000272259 IFIT2 ATP12A FEM1A SOX6 HARBI1
ADGRF5P1 EIF4EBP1 PRKAB1 FAM25EP ENSG00000236269 INTS4 C6orf52 MAGEF1 AC084018.1 SZT2 ERP27 TOP1MT ARHGAP19 CGB7 ENSG00000204860 JPT1 NDUFA6 ALG11 YAP1 PARK7 AP001107.3 AC006026.3 RPL21P107 SMIM12 VPS51
SUCLG2-DT ENDOD1 BATF3 FABP3 SRSF6 KIF2C NTHL1 EXOSC4 RPS20P23 GINS4 LINC00847 RBPJ TMX2-CTNND1 NRP1 AL121906.1 NKAIN3 FOXJ1 DDX25 RN7SKP212 DBF4 SAMD10 ZNF582 AL161785.2 ENSG00000232983 FTH1
PPFIBP2 CDCA4 AC087672.1 AC005740.4 ENSG00000240429 SARDH GPS1 TMEM39B PACS2 TTL ENSG00000145979 ATG7 AP1G1 BCKDHB CYP2E1 PEX11G LINC01140 RNU7-140P KARS1P1 ENSG00000267340 SEC24A AC005899.5 ENSG00000225302 RPL10 NGDN
CCDC15 ENSG00000255051 ENSG00000237298 RGS7 ENSG00000279757 LINC00852 AC008734.2 KIF2A AC138207.4 TMEM147-AS1 PPM1N TAF6L FANCL KCNH5 ENSG00000267471 ZFP36L1 TPRXL DRG2 LPGAT1-AS1 POGK SNX27 CBLN2 PER1 AMOTL2 MAFA
UBR2 DDIT3 EIF5B ENSG00000227482 ARHGEF7 ZFP28-DT Z99774.1 ZNF518B PCDHA6 STARD7 PPOX GMNN RIPOR3-AS1 APOM NMT2 ZFP90 LARGE1 ENSG00000270775 TYW3 ZNF599 ZNF672 AGMAT IVL CAD TASOR2
RNF141 PYY VPS9D1 CYTH4 LOC101927702 CLDND1-AS1 USP46 ENSG00000230400 AL136141.1 MED22 ENSG00000247324 PPP1R35 ENSG00000257839 KIF18A TP53BP2 CYLD C12orf43 HOXC4 PDPK1 EWSR1 MRPL12 HLA-F KANK1 DHX29 SRPRA
ANKRD6 ADAT2 AASDHPPT CNTN3 ENSG00000256237 NPLOC4 ENSG00000213772 MAL AC010327.5 ZNF268 BAZ1A-AS1 LOC105370532 ALYREF CALCB SPRYD3 STK17B COMMD3 EGLN3 ENSG00000251418 HAUS8 HPN GRAMD1B SEMA4B TMEM191B DLAT
ZBTB18 NSMCE1 ENSG00000226859 ENSG00000214559 ENSG00000272663 ENSG00000217372 ENSG00000279237 PSMD6-AS1 FCRL3-AS1 ANG CHMP1A FAM50B AC022154.1 SASH1 EEF1B2P8 RNA5SP283 AL138760.1 SUMO2P14 CNOT4 DGAT1 ZNF467 DAZAP1 AC092336.1 ELFN2 ENSG00000105793
SCN8A TESK2 KCNK5 LINC02387 LINC01780 BMS1P4-AGAP5 GJC3 ORMDL3 RIMS4 SLC38A2 TGFBR3 ENSG00000259054 MAP3K11 BRD9 ALKBH8 ENSG00000253618 CXCL9 PAM FAM185A GHET1 GPC1 ENSG00000236677 YME1L1 FGF22 RAB10
RASAL1 FAM199X PELP1-DT ENSG00000260170 NLRP14 UNC5CL HDDC3 RUFY2 AC034195.1 MT-ND4 METAP1D DDX51 VASH1 SSR1P2 RN7SKP115 NDUFB8 LOC100132078 ENSG00000229498 TUT1 ZNF79 PPCS MCF2L ENSG00000217094 LPAR1 AL034548.1
MIR181A2HG LPP COMMD4 ST18-AS3 AHNAK SELENOV POLG-DT ARHGAP1 CTXND1 HADHA POU2F2 ARHGAP29-AS1 UBE2E2-DT AC034102.6 NARF-AS2 ARHGAP8 NUDT19 PRDM12 AC100793.2 SWT1 SHISAL2A TMEM198B PIK3IP1 ENSG00000258590 SLC8B1
YIF1B LPCAT4 SIRT7 BICRAL AHDC1 ENSG00000283390 MBNL1 CNST DDX18 MIR4638 SLC25A46 RXRB ENSG00000249352 WDR20 ELK2AP IL17D PI4K2A C2orf42 HPN-AS1 ZFAS1 ENSG00000223617 RN7SL392P AC009509.2 ENSG00000226864 SUN5
HFM1 CA5BP1 OTUD7A DIAPH2 AC106820.3 AC068473.5 TGFA ZNF562 ZSCAN9 FBXO31 PABIR3 LINC00857 RBMXL1 C5AR1 STAMBP LOC105375743 FOSL1 ZNF443 VPS25 GLRX5 LMO7-AS1 QRSL1 ARL8B SPECC1L-ADORA2A LMO3
ZNF649 GGTA1 SPECC1-DT RAB15 RNU5E-4P WDR81 HMGN1 MEF2D BLOC1S6 FAM161B KCNJ6 LENG8-AS1 ENSG00000260624 DAGLB ZNF561-AS1 C22orf23 ABCB7 PPP1R15A SYT12 ENSG00000277553 PLK3 LINC02057 TSPAN17 ENSG00000259342 MECP2
MOB2 CPLX1 FRAT1 DNAAF4 SLC30A10 MRPL11 AC069213.1 ENSG00000254070 DICER1 MRPL4 MIR4776-2 BCAS3 GAREM1 ENSG00000260352 ATP6V1G2 ZNF350 TMPPE R3HDM2 ASNSD1 ATP8A2 AL160411.1 PPP4C CPSF2 BTG1 SPIDR
AC005332.4 DNALI1 GPR143 SPRY2 AF233439.2 TMCC2 ENSG00000255916 ENSG00000256646 PPP3CA-DT RPS5P5 ENSG00000229291 ENSG00000259228 SEMA7A LOC105372703 NDUFV2 AL357033.3 APTR RELCH ZCCHC2 ENSG00000215105 LOC124900562 ENSG00000255139 HEBP1 ABCB9 ENSG00000255780
GOLPH3 LYRM4 CDC42BPA AC135048.3 TMEM17 ENSG00000267699 ZRANB3 ARMCX3 SLC9A7P1 AC009087.1 LOC101060035 ENSG00000279885 EFCAB5 ENSG00000256810 LRRC52-AS1 C2orf15 CWF19L1 ENSG00000282527 IFI44 AC004870.4 ID1 VPS29 C6orf136 DCAF5 ENSG00000279840
AC108863.2 ENSG00000227141 NAT16 HMG20B CEACAM7 DEPDC1 LINC01852 PRPF38A LINC01864 TC2N STYXL1 PHTF1 SIKE1 ROBO1 LOC100420008 BBC3 CHD7 BOD1L1 NKX6-1 SWSAP1 ENSG00000276089 FAM174A-DT AP1G2 RPS19 PTK6
ENSG00000253882 AL355472.2 ENSG00000259753 ZNF28 SEPTIN11 MAPK7 GIPC1 SLC8A3 CDH22 AC087439.1 WDR75 ENSG00000254594 KLHL25 RELB LINC01970 RAB8B MLF1 ADAMTS17 LRRC46 LINC02762 AC025437.4 CIART ENSG00000241975 CAST FAM86C2P
TIGAR BASP1-AS1 KLHL29 VPS37D NCOA4 NACC2 KLHL42 GPR162 MIR3684 CNTNAP5-DT WAS BRIX1 AL031674.1 AATF ARHGDIA TP53I11 ENSG00000253801 ENSG00000169075 SIAH2 SLC16A10 FUCA2 KLHL17 XPO7 GABRA1 ENSG00000272762
VPS11 SNX4 SLC60A1 ALG10B ENSG00000268400 ENSG00000234872 ANAPC2 DAPK3 AAAS AC007881.3 ENSG00000280022 SPG11 BBS7-DT TMEM223 MEGF11 RNU7-57P ZBTB21 PSMA5 H2AJ AL645924.1 KLHL27 TBC1D12 ENSG00000230434 U2SURP-AS1 USP21
CFAP44 ARG2 IL20RA SUMO2 TNFRSF10A-DT TMEM126B NKAPP1 YAF2 RPS10P8 ENSG00000265574 GKAP1 ZNF677 SUMO2P19 S100PBP TSACC HSPA1L ATP5PD POU6F1 INHBA TGM2 ENSG00000261067 ADM2 ERGIC1 CMC2 NPC1
AC026191.1 MICU2 NCKAP1 SEMA5B SYT8 ITPR2 LINC01777 ZSWIM9 KIAA2013 FMN1 DIP2C ENSG00000256902 ARHGEF10 SRPK2 AL589990.1 RNU6-1047P RN7SL382P POLR1HASP ENSG00000271666 AL359878.1 ENSG00000265982 ENSG00000225774 AC090206.1 WNT7A ENSG00000228903
ENSG00000215369 STX16-NPEPL1 MEA1 CHD8 CCN3 KRT2 HRH3 ZNHIT1 HAGHL TRIM11 ENSG00000226853 PTPRS CCT8 TGFB1 AP001180.4 C3orf38 LINC02608 GPR161 MIR5691 PRCP TMEM72 AP000721.2 H2AC17 AGA RAB25
AC068389.1 DNAJC28 TRMT11 RIDA LOC105370921 ENSG00000227722 LOC100506235 PRPF40B TSPAN13 OFD1 TMEM128 ENSG00000279369 HLX EXOC5P1 ENSG00000249572 JMJD8 CENPP EEF1G RNU6-668P TRMT2B EIF4EBP3 AL356133.2 FBLN7 LOC105376292 MIR378A
CMBL RABGAP1L SIGIRR AC079384.1 CKMT2 DDX60 KCTD14 AL592071.1 CTPS2 CFAP206 SMARCA2 CCDC110 SIX1 GNS ZNF263 SH3BGRL3 CDC25B RPL7P30 SEC11C MIR7155 TMEM37 ENSG00000256943 ENSG00000260899 APBB1 MX1
ENSG00000278822 SPTLC1 ENSG00000224093 ENSG00000270997 ZBTB7A MEAK7 MIR3174 ENSG00000130703 PPP3R1 BDKRB1 BDP1 ENSG00000223612 AFDN NEPRO-AS1 MYL6B GXYLT2 IL17RC MSANTD2 ENSG00000280265 PKN3 MT1X SPPL2B SNAPC3 ABLIM2 PDPR2P
PCDHB11 CANX RTL10 FAM66B ENSG00000233661 ZNF114 FRAS1 ENSG00000223804 ENSG00000180385 HSD17B11 ARHGDIB ANKRD34A LINC01549 DAB2 MYO1E ENSG00000223928 C1QTNF6 MTA1 ENSG00000279257 ENSG00000280959 ENSG00000283246 ENSG00000225813 SNHG7 ENSG00000069712 ZNF580
CCDC124 MDM2 PICK1 JRKL SCAF8 CBLL1 ENSG00000279446 EIF4E1B GSK3B-DT ENSG00000272865 SVIL-AS1 PROS1 FRRS1 ENSG00000213204 OR10H3 MIB1 MB21D2 GASK1B-AS1 ENSG00000259363 BRS3 ZNF706 EP400P1 AC009403.2 FZD7 PTPRT
AL160291.1 H2AC6 SENP3 ENSG00000262099 ENSG00000249472 SLC3A2 GHITM SLC35A5 TAPBP LOC107984948 DNAJC8 THAP10 HSH2D BIRC2 BRD2 XPO4 C6orf120 POLR1E FAM131B CCDC150 AL162713.1 LOC124905166 TDRD7 TCIRG1 TMOD3
FSHB SEC22A PPP2R3B DIAPH1 DBNL LRPAP1 CES5A SCARNA16 ST6GAL1 EDN1 REXO1 DPY19L2P4 ZNF213-AS1 IQSEC3 PSMG3-AS1 KHDRBS1 LOC105370489 MS4A12 RAB30-DT TMEM230 MIR5091 TIAL1 STXBP6 DHX57 ZGRF1
SLC12A9 ABCC11 LYPLAL1-DT CAPRIN2 NEFH P2RX4 SNHG32 GOLT1A STX8 DYNC1I1 SH3BP5L AC018607.1 FOLR1-AS1 DAGLA DNAH2 ATF1 GMPPA LSM10 EMC7 RN7SKP283 SCHLAP1 RNU7-195P IDH1-AS1 ENSG00000179420 KASH5
PSMD1 MAGOH-DT BCL10 ENSG00000272822 AC121757.1 AC084018.2 CLN8-AS1 ENSG00000253493 DSTYK NT5DC2 PNN FAIM MIR4536-1 ARHGEF38 HACE1 EPS8L1 DYRK1A R3HCC1 ESYT2 HTR5A CYFIP2 PDCD5 RN7SKP12 PHKA2 RNU6-886P
ENSG00000245910 AL117379.1 MB CSHL1 RNF11 LINC02175 ENSG00000248511 LINC02292 ABCC5 MEX3D S100A6 AC092119.2 SEL1L2 FBXO47 ENSG00000273734 AP1S1 CHAF1B CCDC163 AL049597.2 MIR1249 GAR1 ADCY1 PITPNC1 FIGNL1 PMPCB
ZNF644 AC078909.1 TTYH2 ENSG00000269403 BRMS1 ST7L MARK3 ACSF3 SERPINE2 HELT ZNF816 KIF20B NR2F2 LOC101927557 B3GLCT PCDHGA2 EDF1 C1QL1 RICTOR RNU6-673P CDHR2 ENSG00000276680 SIK3 AL139412.1 B3GAT1
RIC3 MIR4256 AL512652.1 ATP6V1G1 EYS NEK11 PINK1 EGLN1 LGI1 ENSG00000241991 ENSG00000224465 MEX3B ENSG00000186369 NACAP10 RPL13P10 CCDC38 CCDC78 THG1L AC108868.2 GLYR1 ZNF461 CMTM4 ENSG00000226900 SYN3 ENSG00000214106
VWA8-AS1 ENSG00000261886 ENSG00000280331 LINC02532 SH3GLB1 UCKL1 POLE SEPSECS TSSC2 BPNT1 ZNF460-AS1 LCN15 INPPL1 STEAP1B-AS1 RBBP4 DCDC1 ENSG00000230192 U2SURP AC009320.1 PTPRJ AC104461.1 IST1 HDAC2 DPH6-DT NME1
AC005332.1 RN7SL1 AC078846.1 ENSG00000267140 TAF1D LINC01695 ATRAID CTDP1 H2AC11 SLC6A17-AS1 CPED1 DLG1-AS1 SMYD3 ZNF25 SGSH CASP7 TMEM204 CEP170 DNAH14 PSD4 MYOCD APH1B AC127002.2 ESRP2 CORO6
BMP2 GPC6 AKT2 RN7SL444P WFDC2 ENSG00000234844 ENSG00000256769 PGP RPL34P26 GSK3A GNA13 ENSG00000276805 ZNF600 CDIPT C6orf132 RAP1A GTF2IRD2 ENSG00000236107 HINT2 MIR6715B CRNKL1 EOLA2 THY1 ENSG00000258565 VTN
AC092117.1 ICAM1 ENSG00000230022 CSNK2A2 DUS4L ZNF507 RNF216P1 PSMD11 ENSG00000260678 ADGRA3P1 ACER2 TTI1 MTMR12 TNK2 SNX30 DUSP19 CBX8 RPL9 TULP4 GPC4 FAM171A2 PPP2R2D SCARA5 UTP11 AP003174.1
CEP76 AL121929.1 ENSG00000253653 CELSR2 AC005387.2 ZNF324B KCNH3 PTGFRN LOC124903398 ITPKC HIF1A-AS3 LINC02889 SP7 TUBGCP4 RBFA RASSF1-AS1 GPR108 RPL34-DT RPA1 TMEM11-DT STMP1 ENSG00000250600 FAM24B APOLTP FDXACB1
UQCRC1 ENSG00000260493 TMEM181 DARS1 FMR1-AS1 PHLDB3 MRS2 ZNF687-AS1 CRYL1 AC027698.1 MORN3 WNT2B THTPA MAPK13 EPB41 RASIP1 METTL13 TRAV2 CASC3 DNAAF11 FTSJ3 PRKAG2 PALM SAXO6 RBM14-RBM4
NINL PDE7B-AS1 ENSG00000132204 ITGA1 RTEL1-TNFRSF6B NDUFB10 ZNF223 GRM7 LOC124907890 LINC02371 RIOK2 THAP8 CTPS1 STRN3 PAXIP1 EIF2AK1 ENSG00000272195 ENSG00000226659 SPTLC2 SLC25A36 RNU6-1060P RHOBTB3 ENSG00000234678 XKR9 SPMIP6
EIF2D CAND2 TTLL1 ENSG00000239445 TMED3 HOXA10-HOXA9 CCR3 GRB7 SCAND3-AS1 RYR3 SH2B3 TRGV7 ENSG00000254454 AC123912.1 TPI1P2 RENBP CASC11 CNPY4 DUX4L37 MIR635 TERF1 SCG2 ZFTA DKC1 NR2F1
ZNF329 FBXO32 RPP40 LDHB TRERF1 ENSG00000268061 COSMOC SUV39H1 SOWAHC ZNF280B ENSG00000233108 NOM1 HSPA8 ZNF800 NAE1 FAM13C GATA2 STAG3L5P ENSG00000256030 KAT7 COQ5 AL355482.1 HP1BP3 NOC2L SUFU
UGP2 ZNF865 ENSG00000231150 NOS3 TAF8 IKZF2 RNF217 NEFM LINC01315 ABCC1 MTND4LP2 CLYBL MIR629 PCLAF IMP3 C1orf159 CDV3 MTM1 HOXA3 ENSG00000227181 LLPH-DT ISOC2 LINC02652 ENSG00000276991 ALDH3A1
TMEM218 RPS29 ENSG00000277542 AC068112.1 SPA17 TMSB4Y MTMR10 CIBAR1-DT COQ3 HOXB6 OPA1 RNA5SP176 EIF2B1 TMCC1-DT COG8 SNAP91 CUL4A ENSG00000268148 DSCAM-AS1 IDNK MAP3K7 PKMYT1 LINC02872 TLCD2 AL645608.8
OTUB1 NFATC4 ADRM1 SURF2 MAN1A2 SPOUT1 COL26A1 PDE3B AC015468.3 ENSG00000278040 CFAP97 IGSF11 TRMT10C CITED4 TOPBP1 YWHAE ARHGAP15 AL020996.1 INSYN1 NUDT10 RAB3GAP1 GMPPB CBR3-AS1 RAB1B CEACAM19
TMCC1 TMEM97 ENSG00000233871 CERS6-AS1 AC073263.2 ENSG00000254635 MT-TQ MYH9-DT ZNF35 SLX4 ZNF416 ECD BABAM1 HSF1 GFRA2 ENSG00000267001 POU6F2-AS1 AGR2 ACKR2 HAUS5-DT ENKUR NDUFB3 KCNH1 UNC119 ENSG00000267322
RASEF AC087623.2 AC099509.2 ELP6 ENSG00000269811 TMEM18-DT RTEL1 HOXC5 ENPP4 RMDN3 SOX5 TMIE RNASEH1 CENPA SLC25A3 C12orf57 E2F1 SHOC1 ENSG00000237553 TNKS ENSG00000237158 LIN7A MARCHF3 PMM1 MBTPS1
DHH-AS1 CIB1 CHRM3-AS2 AF015720.1 ALKBH3 C3orf70 GLUD1P2 FRG1-DT NDUFAF7 AP001266.1 XBP1 PER2 SNRPA TMEM35B ZMAT3 ENSG00000279140 AC100768.1 METTL25 FOXD1 AL353708.3 PYROXD1 MTMR11 HOMER2 SETMAR MAST3
KATNB1 ST3GAL1 LINC00886 CYP3A5 RRAD OXTR PGM2L1 STEAP3 ENSG00000267416 PPIL2 TESC CHTF8 ANKRD42 ME2 RNF25 ENSG00000203761 AL109811.4 KRT87P COL4A5 DOCK8 ACBD4 MRPS6 ENSG00000196096 EPS15 ENSG00000173810
CFAP68 CLDND2 ENSG00000260018 ENSG00000226964 PRRC2A CEP162 LMX1B-DT HERPUD1 DLEU2 SMG6 XDH ASB1 ENSG00000258881 SSX2IP ABCG2 WASHC2FP MSRB2 RAB27A RGL2 TLR5 B4GAT1-DT LINC02475 ZDHHC4 BDNF-AS AL031280.1
MTFR1 ENSG00000261215 THAP6 GRN ADH5 ENSG00000264148 AL590666.3 CLIC5 ENSG00000251196 MIR4273 RPS6KA2 RIGI UBXN2B GAB1 NAV2 EML1 TUBD1 HABP4 ENSG00000139323 INTS6 MTCH1 AQP3 PFN1 C6orf62 ENSG00000171570
ZFY DPH5 AC012038.1 IGLV3-12 GASK1B CTSH MACROD2 GPC2 ITFG1 DDRGK1 CAPN2 MCOLN2 ENSG00000230992 PPIL3 NAA50 HJURP TMC5 ENSG00000237980 RBAK DARS1-AS1 TRGC1 AC022167.2 LRBA-AS1 MRPL16 B3GALT9
ODF2 XKRX ENSG00000215067 RRP36 AL161785.3 LUC7L2 ENSG00000203804 ACVR1B ENSG00000258465 ENSG00000231188 MAFB XTBD1 SMAD4 PPP1R12A MYH9 METTL2A SOCS3 ENSG00000268186 RND3 CLTB BTBD6 EPHA3 ENSG00000230061 SNX33 ISCA1
ENSG00000271526 RBL1 PTPRO ZNF823 GNPNAT1 AC125494.1 TAF4 GPR199P EFNB1 GNPDA1 AC009269.3 CCDC69 IGFBP5 ENSG00000267426 MIR4754 DIRAS1 AC051619.7 LINC00908 AC025370.1 TMEM138 NANOS1 AC084082.1 USP2 GATM SYF2
IGHV1-24 NECAB3 TNFSF18 TOR1B ENSG00000213310 PDHB GIHCG CA9 WIPF2 NCOA6 MRPL55 SAV1 CDKL1 H3C9P MROH5 ADPRHL1 SPAST ERBIN ADHFE1 ZNF317 ENSG00000235013 NFKBIA NTN1 LINC00471 DORIP1
KATNA1 VN1R2 AC106799.1 B4GAT1 MYO19 AC005280.1 RNF32 ASB18 ENSG00000253865 SLC25A44 TANC2 MRPL47 ZDHHC8BP RORA-AS2 CPSF6 RNF125 TLX1NB GNAZ B4GALT5 PSMA1 CYP2W1 ZNF75A ZFYVE28 ZNF354B KIF3B
GCAT CISD2 NBAS AC005520.5 RASAL3 DHX37 NKRF PPP1R42 SCML2 ENSG00000270344 AC017100.1 ZNF669 CGB5 UCHL5 ABHD17C SOCS2 ZNF540 ENSG00000163602 ENSG00000280311 HEATR6 SNORA74 ENTPD3-AS1 PSMD14 ACOT6 MIR4716
DRAP1 GET3 AC010735.2 ASAP2 CDO1 HSPA2-AS1 MAT2B GRB10 GCK VIRMA-DT MIR5692A2 MRPL20-AS1 ZNF594-DT FBXO27 CHD1 TFIP11-DT VIPAS39 NT5C3A NDUFS3 RFX5 SLC18B1 TRAV5 ENSG00000180071 NR5A2 SNORD54
PDXDC2P-NPIPB14P BMP4 PPEF1 PLOD1 PRRT1B KIF21A ABHD8 ZNF408 ZDHHC13 STUM STPG2 PPAN-P2RY11 WSB2 ENSG00000144455 SAYSD1 AC022784.3 DYM DEPP1 ULK4 RALGAPA2 LACTB2-AS1 LOC124900369 ENSG00000260213 ZSCAN2 BMI1
RAD51-AS1 CGRRF1 ATP6V0D1-DT DKFZP434A062 LINC01435 KY ENSG00000246889 LINC01012 HDLBP AC016773.1 MID1 C1R TRBV8-1 XXYLT1 ACTRT3 GPC3 ANKRD9 DDX11L17 RWDD4 CLCN1 TSG101 GPR37L1 AC142472.1 SLC25A51 CRIM1-DT
DOP1B ZNF169 ENSG00000267022 MIR2909 ENSG00000271335 SF3A1 TYW5 ENSG00000214347 CSK ATP7A PGBD5 ING2-DT PPP1R15B ERCC1 MYT1 RGS4 NCOA7 VSIR XRCC6 CCDC87 MYO6 TMEM14C ENSG00000267278 KCTD3 AP000757.2
COPS8-DT ENSG00000231909 AFF3 FDXR ZNF892 RUSC1 COL6A4P1 LYRM9 ASTL MPV17L AC009686.1 CHGB STXBP2 CDKN2D SLC25A35 STEAP1 UBR3 ENSG00000260729 AC018541.1 GLTP PLCL1 ABTB1 OSBPL7 ZUP1 FOLH1
FIGN KHNYN LRRC71 PGBD1 NPIPB2 KCNG1 PPP1R10 PRELID3B STK40 PNPLA6 SLC35A4 TSPAN6 MIR567 CAND1 MARS1 MEF2C-AS1 CGB8 PITHD1 ZNF391 ENSG00000254887 ASB16-AS1 RHNO1 TRAF2 MBTD1 MAD1L1
ENSG00000177738 TLL1 ELOVL2 ITPKB RACK1 MIR193A MANSC1 SRRM2 BSCL2 TOMM5 ENSG00000264589 CEBPA ANKRD19P CAPN10-DT COG3 SLC36A1 EXTL3 FAM76B AC096745.2 ACADL DAB2IP RTF1 RDX PAX1 ENSG00000203497
YY1 AGT RALGPS1 ATRX ISG20 HLA-F-AS1 PDZD11 ENSG00000267477 TM2D2 PLCB4 PPA2 ENSG00000238022 MTMR3 PSMG1 CIP2A ATRN RPL27 ENSG00000253771 ERCC8 RCOR1 LOC124900270 DPP4 N4BP3 C3orf36 ACBD5
TFPI CACNA2D4 TMX4 C5orf34 RNU6-40P FLNC LCOR CFAP263 TSPY26P ADGRB3 SPOCK2 ARHGAP10 SNRPN ENSG00000225727 KRT8P12 IFFO2 RPL21P72 CNOT9 EPHX1 MTLN AC099508.1 IMMT FOCAD-AS1 ENSG00000264914 ENSG00000184220
ENSG00000234076 TRPV3 KRTAP5-5 GTF2H1 SARS2 TPST2 CDKN1A UBE2Q2P13 LOC100289230 N4BP2L2 ANKRD42-DT USP37 LOC101929488 GPRIN2 MSRA RNA5SP117 EEPD1 ZNF596 SOCS2-AS1 AL589843.1 PARP8 SLC2A1 AC011891.2 RIPK2 ZNF26
LINC02983 DIS3L2 ENSG00000270699 RFX1 UHRF2 RING1 RIC1 ELK4 ENSG00000238290 KDM5A TIRAP PSMC5 CHST8 MKS1 FJX1 RALY RAB5C MYC MIR9-3HG ENSG00000145391 CBFB TIGD3 PPP4R3B-DT UBA6-DT NDUFA8
RN7SL387P HSPB9 ENSG00000256500 PAGR1 MAP3K13 LIN7B PTGR1 PPP1R3G MHENCR RPLP1 ATP8A1 ENSG00000271022 SATB1 CHMP6 ENSG00000236053 AP2S1 LPO MIMS2 RNU6-923P OCIAD1 AC093512.1 MXRA7 ENSG00000176700 LOC101927879 SMAP1
TBC1D5 AC093424.1 ENSG00000225969 NSD1 ESM1 LOC101928782 TET1 CIMAP1B TMED8 LINC02408 TMEM183A ARHGEF16 AL033528.2 ENSG00000259685 CFAP92 NFKB1 BSG ENSG00000273269 DYNC2LI1 SIAH1 OSGIN2 COQ6 RHOH ENSG00000234350 UBXN8
ABHD6 PMP22 NVL ITGA7 KL SIN3B AL359711.2 CYP20A1 PPP1R18 SACK1D PERM1 LINC01944 ENSG00000239911 ZNF16 ALG9 EGILA AP000282.1 EPHA6 SMARCC2 SECISBP2L PLEKHH2 AC027449.1 RSL24D1 AC018730.1 SLX4IP
TRPC6P7 CTTNBP2 PHB1 ENSG00000271192 GOT1-DT CFAP410 LYPLA1 TRCR1 NIBAN2 RPL13 GPALPP1 OLFM1 RAD54L MYLK AKR1A1 EXOC2 ENSG00000280140 ZNF235 ENSG00000227893 AC005482.1 AVPR1B ENSG00000215790 MRPL48 ACTR5 AFAP1
CDC42EP5 MFSD8 TMC4 EPN2 MRPS11 IFT172 CERS2 HNRNPU ENSG00000225806 SNORD27 VSTM4 LOC100130612 ACAA1 MYO15B TMEM51-AS1 AC104506.1 STT3A DEMA1 PSMB5 SDF2 RHBDL1 LRRC42 FKBP10 LSM6 ENSG00000225510
SNX17 SSPOP TLCD1 BCL6 ENSG00000272933 MTHFR KCTD21-AS1 MMP26 CRBN PDE6G STRBP NPEPPSP1 CD247 STK33 TMED7 HOXC-AS1 ZFYVE16 PANK4 B4GALT1-AS1 DUSP14 STAG1 PXT1 TMEM109 TWSG1 ENSG00000283224
DGKZ MRGPRX13P DNAAF5 ZNF518A WNT2 ISCU CSAD KRTAP13-5P GFM1 PIK3CB TVP23C-CDRT4 LRRC78P KIF15 ENSG00000266527 ENSG00000236527 ENSG00000266913 NEDD4L MARF1 GDAP1L1 MTND1P34 ABRAXAS2 F2RL1 ATP1A3 TBX2 ARL2
NOP14 PRPF4 ENSG00000231516 RGMA SNRPD1 LMBRD2 POLA2 LOC124900559 E4F1 ANKRD36B LOC124903031 WAPL MIR4449 TMEM231 ENSG00000224616 TIPE2 TPGS2 RPL37A-DT OVOL1 AL445237.1 ZXDC SMIM15 ZNF491 TMEM51 SNRK
DYNC1I2 UBA6 DUSP13B ENSG00000283251 ENSG00000273025 PFDN1 KDM1B EIF1AX RASAL2 FCHO2 BLCAP NFATC1 TMEM254 ACP1 PXK IDH3A AP3B2 ZNF589 CSPP1 CLK4 LINC00616 RBM23 MAD2L1BP WNT10A PTPN3
SYCE1L AC114956.3 RNPEPL1 ENSG00000279660 NLRC5 TST SGMS2 AL442128.2 MARS2 FAM135B LINC02731 KCNIP1 SEMA6D NET1 FBXO38 ENSG00000235733 AL138895.1 ENSG00000213561 SP1 RPL9P33 ANAPC15 PRPF40A FCHSD2 ENSG00000258048 MPP7
SBDS PPT1 AL136172.1 CERT1 ENSG00000176222 ATG2B TTC28 CAPN1 BROX EPS15L1 UBE2N LINC00689 CFAP96 AC015912.3 ENSG00000267076 DSCAM POU3F2 TBCCD1 ADD3 CCDC175 MSI2 LOC100422687 CHCHD10 SLC12A5-AS1 MCRIP1
PTGES2 FREM1 CH25H ESPL1 RPL8 CDKAL1 LINC02550 CREBZF HPF1 TFAP2E BKGD ENSG00000265888 ENSG00000260209 ENSG00000234261 DNAJC25 MIEF2 AC090912.1 CUZD1 TRIM16 CBX3P2 ZNF608 NT5M NPAS1 ARPC5 TMEM131
ZNF385B ENSG00000196741 ANXA3 LOLI1 SELENOW NOBOX FBXL15 PTPN20 U73169.1 PARP14 GLRA2 PTRHD1 IRS2 AC005779.2 KCNQ4 ENSG00000258186 LOC101928893 SESTD1 AC093732.2 UCP1 TMPOP2 FARSB ENSG00000229388 ENSG00000268510 DENND2A
ASXL2 PDE1B PATJ MSMP FBXO44 RBM34 ROCK1P1 IQSEC3P3 PHAX PRANCR ENSG00000275645 TIMM23B IGF1R SESN1 ASRGL1 ENSG00000279068 ENSG00000236333 ENSG00000229334 RN7SL743P AKT3 KHSRP LGMN RCAN2-DT MARCOL RNY1
ENSG00000229068 RPL23AP82 WDR37 ZNF292 ZFHX4 MIR4662A FCGRT ZNF879 ENSG00000274114 SOX9-AS1 TMEM179 BCYRN1 TTC4 PNPO RGS5-AS1 KRT36 WDR7 MTA2 RNF26 TOR2A DLX3 MORN5 CDC34 PPP5C AC020922.4
ENSG00000279016 ENSG00000278952 AC007563.2 MCPH1 MTND4P2 CLINT1 ENSG00000279539 SSBP3 CSNK2A1 ENSG00000256725 ARL2BP TRAFD1 RN7SKP181 RNU5B-1 PIAS3 MACROH2A2 ZNF252P NUP153 ENSG00000237389 BX255925.1 NUFIP1 MRPS2 CLOCK AC087749.2 ASPM
MSH3 FANCM SLC46A3 RPP14 RNU6-550P MIR203A RARG SAXO1 ENSG00000260742 ENSG00000281126 REST HMOX1 DNASE1L3 FAM86EP ENSG00000219682 FAM222B FKBP1B MAP4K2 GORASP2 HTT-AS TGOLN2 DISP1 PDXDC2P MIR5087 MCOLN3
PLPPR4 UNC5B AC025162.2 ENSG00000116652 OLMALINC STIMATE USP20 UBOX5 CLTA CFAP276 KYAT1 WHSC1L2P UCK2 AGPS HAPLN2 ZNF691-DT DNAAF6 ENSG00000280485 ADPRS ENSG00000248127 AP002815.1 ENSG00000279305 LRRC36 CNNM3 LOC124903098
HDAC4-AS1 BRI3 ERG BCAS1 AL121790.1 PAG1 TMA16 DGKD RNA5SP440 ENSG00000253549 PEX12 SLC26A11 PDE8A KCNJ13 TMTC3 TRBV7-9 OSBPL3 SHH BTG3 DDX43P2 NREP MED4 GGT7 CCDC149 KMT2C
